Organism: Mus musculus
Source: miEAA, TransmiR Transcription factors precursor

microRNAs (278):
mmu-mir-8094, mmu-mir-5619, mmu-mir-1955, mmu-mir-7023, mmu-mir-6931, mmu-mir-23a, mmu-mir-5125, mmu-mir-6994, mmu-mir-6942, mmu-mir-15b, mmu-mir-12180, mmu-mir-5136, mmu-mir-12188, mmu-mir-6947, mmu-mir-1291, mmu-mir-702, mmu-mir-7011, mmu-mir-486a, mmu-mir-7031, mmu-mir-1198, mmu-mir-713, mmu-mir-7648, mmu-mir-3474, mmu-mir-6954, mmu-mir-7027,
mmu-mir-7042, mmu-mir-7116, mmu-mir-7067, mmu-mir-9769, mmu-mir-8098, mmu-mir-1894, mmu-mir-3473a, mmu-mir-6999, mmu-mir-6371, mmu-mir-709, mmu-mir-598, mmu-mir-7578, mmu-mir-101c, mmu-mir-6407, mmu-mir-7a-1, mmu-mir-688, mmu-mir-103-1, mmu-mir-8118, mmu-mir-301a, mmu-mir-877, mmu-mir-7080, mmu-mir-3620, mmu-mir-5132, mmu-mir-207, mmu-mir-7081,
mmu-mir-8116, mmu-mir-3618, mmu-mir-7089, mmu-mir-6400, mmu-mir-761, mmu-mir-7661, mmu-mir-6905, mmu-mir-339, mmu-mir-132, mmu-mir-210, mmu-mir-6966, mmu-mir-12178, mmu-mir-24-2, mmu-mir-698, mmu-mir-8095, mmu-mir-1938, mmu-mir-6537, mmu-mir-3097, mmu-mir-3064, mmu-mir-6943, mmu-mir-6984, mmu-mir-25, mmu-mir-7087, mmu-mir-3473g, mmu-mir-219c,
mmu-mir-6992, mmu-mir-106b, mmu-mir-3094, mmu-mir-12202, mmu-mir-343, mmu-mir-7068, mmu-mir-16-2, mmu-mir-6998, mmu-mir-7021, mmu-mir-320, mmu-mir-140, mmu-mir-103-2, mmu-mir-186, mmu-mir-7663, mmu-mir-22, mmu-mir-687, mmu-mir-12191, mmu-mir-7046, mmu-mir-7022, mmu-mir-8092, mmu-mir-6913, mmu-mir-6345, mmu-mir-7069, mmu-mir-1956, mmu-mir-5100,
mmu-mir-6952, mmu-mir-5104b, mmu-mir-6902, mmu-mir-6910, mmu-mir-704, mmu-mir-185, mmu-mir-707, mmu-mir-7674, mmu-mir-6911, mmu-mir-664, mmu-mir-1843a, mmu-mir-3091, mmu-mir-7687, mmu-mir-692-1, mmu-mir-7065, mmu-mir-3062, mmu-mir-6970, mmu-mir-3061, mmu-mir-3098, mmu-mir-6997, mmu-mir-7647, mmu-mir-3069, mmu-mir-7657, mmu-mir-331, mmu-mir-1893,
mmu-mir-6962, mmu-mir-7015, mmu-mir-6928, mmu-mir-7060, mmu-mir-1930, mmu-mir-5620, mmu-mir-6912, mmu-mir-3101, mmu-mir-6951, mmu-mir-3112, mmu-mir-7670, mmu-mir-2861, mmu-mir-7052, mmu-mir-6968, mmu-mir-1843b, mmu-mir-718, mmu-mir-706, mmu-mir-126a, mmu-mir-219a-1, mmu-mir-3473e, mmu-mir-8111, mmu-mir-7646, mmu-mir-6988, mmu-mir-7040, mmu-mir-361,
mmu-mir-7061, mmu-mir-7051, mmu-mir-30c-1, mmu-mir-6987, mmu-mir-32, mmu-mir-497b, mmu-mir-7038, mmu-mir-5116, mmu-mir-30d, mmu-mir-8106, mmu-mir-7029, mmu-mir-7030, mmu-mir-1306, mmu-mir-760, mmu-mir-7070, mmu-mir-7085, mmu-mir-1896, mmu-mir-5621, mmu-mir-7036a, mmu-mir-5121, mmu-mir-1950, mmu-mir-7082, mmu-mir-28a, mmu-mir-3082, mmu-mir-3077,
mmu-mir-3103, mmu-mir-425, mmu-mir-7237, mmu-mir-7235, mmu-mir-1967, mmu-mir-128-1, mmu-mir-12185, mmu-mir-695, mmu-mir-3084-1, mmu-mir-7008, mmu-mir-6516, mmu-mir-6933, mmu-mir-3066, mmu-mir-3473d, mmu-mir-3569, mmu-mir-7088, mmu-mir-1964, mmu-mir-7225, mmu-mir-697, mmu-mir-3068, mmu-mir-7672, mmu-mir-5625, mmu-mir-484, mmu-mir-27a, mmu-mir-7219,
mmu-mir-7074, mmu-mir-7002, mmu-mir-7012, mmu-mir-1946b, mmu-mir-6986, mmu-mir-7079, mmu-mir-1929, mmu-mir-6921, mmu-mir-3960, mmu-mir-686, mmu-mir-3083b, mmu-mir-1945, mmu-mir-3084-2, mmu-mir-12187, mmu-mir-5622, mmu-mir-7084, mmu-mir-693, mmu-mir-191, mmu-mir-7026, mmu-mir-130c, mmu-mir-6967-1, mmu-mir-1839, mmu-mir-6967-2, mmu-mir-93, mmu-mir-3971,
mmu-mir-6936, mmu-mir-7073, mmu-mir-7075, mmu-mir-12197, mmu-mir-6955, mmu-mir-6236, mmu-mir-6903, mmu-mir-7064, mmu-mir-1951, mmu-mir-7668, mmu-mir-30e, mmu-mir-7675, mmu-mir-6922, mmu-mir-5113, mmu-mir-6929, mmu-mir-1934, mmu-mir-6993, mmu-mir-8112, mmu-mir-7651, mmu-mir-6946, mmu-mir-671, mmu-mir-7682, mmu-mir-6897, mmu-mir-423, mmu-mir-6900,
mmu-mir-6958, mmu-mir-6926, mmu-mir-6359, mmu-mir-7669, mmu-mir-8103, mmu-mir-7037, mmu-mir-7024, mmu-mir-5627, mmu-mir-3057, mmu-mir-7045, mmu-mir-212, mmu-mir-6975, mmu-mir-6971, mmu-mir-677, mmu-mir-6956, mmu-mir-719, mmu-mir-6948, mmu-mir-6541, mmu-mir-1970c, mmu-mir-7054, mmu-mir-7028, mmu-mir-6907, mmu-mir-5122, mmu-mir-7004, mmu-mir-7658,
mmu-mir-6398, mmu-mir-6979, mmu-mir-1958

microRNA set: Gabpa
